Organism: Homo sapiens
Source: RegNetwork

Targets (7):
- NFKBIB (NFKB inhibitor beta)
- POLR1A (RNA polymerase I subunit A)
- POLR1B (RNA polymerase I subunit B)
- POLR1C (RNA polymerase I and III subunit C)
- POLR1G (RNA polymerase I subunit G)
- TAF1C (TATA-box binding protein associated factor, RNA polymerase I subunit C)
- UBTF (upstream binding transcription factor)

Regulator: POLR1E (RNA polymerase I subunit E)
